SARS Perturbation; 246 Down Genes from GEN3VA Mouse Lung; Accession: GSE19137 Platform: GPL1261 Entry 2
Mus musculus, Enrichr library COVID-19 Related Gene Sets 2021

Study: GSE19137
Set type: gene sets from coronavirus studies: infection signatures, host interactors and screen hits
Resource: https://maayanlab.cloud/covid19/

Genes (234):
Abracl, Adamts15, ADH1C, Alcam, Aldh1a1, Arrdc3, Atp1b1, Atp6ap2, Bgn, Bnip3, Brk1, Btg1, Cat, Cckar, Ccni, Cct4, Cct5, Cd74, Cd81, Ces1g, Cetn2, Chchd2, Chia1, Cnbp, Col3a1,
Cox4i1, Cox7a2, Cox7a2l, Scp2, Ctsc, Cyb5a, CYP2F1, Dbp, Dcn, Ddr2, Ddx17, Ddx3x, Dhx15, Dpep1, Dpt, Dram1, Dvl1, Dynlrb2, Dynlt3, Eef1b2, Efemp1, Eid1, Eif3e, Eif3f, Eif3i,
Enpep, Epc2, F2r, Fabp4, Fabp5, Fhl1, Fkbp9, Fmo1, Fmo2, Fnta, G0s2, Gdi2, Gimap8, Glul, Gng10, Gpam, Gsn, Gsta3, Hadh, Hc, Hcfc1r1, Hint1, Hipk3, HLA-DQA1, Hnrnph1,
Hnrnpk, Hnrnpul1, Hp, Hsd11b1, Inmt, Itga8, Itm2c, Itpripl2, Jund, Kdelr1, Klf9, Lamp1, Limch1, Lpl, Lrat, Lrrc58, Ltbp3, Luc7l3, Lyz1, Mamdc2, Mat2a, Matr3, Mbnl1, Mcl1, Mdh1,
Mgst1, Morf4l1, Myadm, Myh1, Myh10, Naca, Nae1, Nap1l1, Ndfip1, Ndufb11, Ndufb3, Ndufb5, Npm1, Npnt, Nrep, Nsmf, Oaz1, Ogn, Pabpc1, Pabpn1, Paics, Paip2, Pcnp, Pcolce2, Pdcd4,
Pde5a, Pdgfra, Pls3, Plxdc2, Pon1, Ppib, Ppp1cb, Prdx1, Pkd2, Prrg3, Ptgr1, Ptp4a2, Qdpr, Rabl2, Rbbp7, Rbms3, Rgs2, Rhoq, Rnase4, Rpl10, Rpl10a, Rpl11, Rpl13, Rpl13a, Rpl14,
Rpl15, Rpl18, Rpl21, Rpl22, Rpl23, Rpl26, Rpl27, Rpl27a, Rpl3, Rpl35, Rpl37a, Rpl38, Rpl4, Rpl5, Rpl6, Rpl7, Rpl9, Rps10, Rps11, Rps12, Rps13, Rps14, Rps15, Rps15a, Rps17,
Rps18, Rps19, Rps20, Rps21, Rps24, Rps25, Rps26, Rps27a, Rps28, Rps29, RPS4Y1, Rps5, Rps7, Rps8, Rps9, Rpsa, Scd1, Scgb1a1, Scgb3a1, Scgb3a2, Scn7a, Serpine2, Sftpa1, Sftpb, Sftpc,
Sftpd, Sh3bgrl, Sh3pxd2a, Slc12a2, Slc34a2, Smim15, Smpdl3a, Snrnp48, Snx17, Acat2, Sp3, Sparcl1, Specc1l, Spint2, Sptssa, Srp14, Tbca, Tcf21, Tm9sf2, Tmem109, Tmem204, Tmem50b, Tmt1a, Tomm20, Trp53inp1,
Tsc22d1, Tsc22d3, Ttn, Uqcrc2, Vegfa, Vim, Wfdc2, Ywhab, Zmynd11
